Relations of Homo sapiens SYNDIG1 in curated interaction databases, through Pathway Commons

SYNDIG1 interacts with AQP6 (IntAct/BioGRID) [PMID 32296183]; ELOVL4 (IntAct/BioGRID) [PMID 32296183]; FATE1 (IntAct/BioGRID) [PMID 25416956, 32296183]; FFAR2 (IntAct/BioGRID) [PMID 32296183]; GPR42 (IntAct/BioGRID) [PMID 32296183]; GPRC5D (IntAct/BioGRID) [PMID 32296183]; HADHB (BioGRID) [PMID 26186194]; LEPROTL1 (IntAct/BioGRID) [PMID 32296183]; MAL (IntAct/BioGRID) [PMID 32296183]; MFSD6 (IntAct/BioGRID) [PMID 32296183]; PFDN1 (IntAct/HPRD) [PMID 16169070]; SCAMP2 (BioGRID) [PMID 33961781]; SLC16A13 (IntAct/BioGRID) [PMID 32296183]; SLC35C2 (IntAct/BioGRID) [PMID 32296183]; SLC41A1 (IntAct/BioGRID) [PMID 32296183]; TLCD4 (IntAct/BioGRID) [PMID 32296183]; TMEM43 (IntAct/BioGRID) [PMID 32296183]; UNC93B1 (IntAct/BioGRID) [PMID 32296183].